Set: abnormality of the labia minora
Species: Homo sapiens
Database: Harmonizome dataset HPO Gene-Disease Associations
Description: An anomaly of the labia minora, the folds of skin between the outer labia. (Human Phenotype Ontology, HP_0012880)
Link: http://compbio.charite.de/hpoweb/showterm?id=HP:0012880
Set type: phenotype
Association: gene-phenotype associations by mapping disease genes to disease phenotypes
Measurement: association by data aggregation

Genes (8):
- ATIC (5-aminoimidazole-4-carboxamide ribonucleotide formyltransferase/IMP cyclohydrolase)
- ESCO2 (establishment of sister chromatid cohesion N-acetyltransferase 2)
- FGFR2 (fibroblast growth factor receptor 2)
- KAT6B (lysine acetyltransferase 6B)
- NDN (necdin, MAGE family member)
- ORC1 (origin recognition complex subunit 1)
- SETBP1 (SET binding protein 1)
- SNRPN (small nuclear ribonucleoprotein polypeptide N)
